Disease: Coffin-Siris syndrome 1
Species: Caenorhabditis elegans
Database: Alliance of Genome Resources disease annotations
Description: A Coffin-Siris syndrome that has material basis in an autosomal dominant mutation of the ARID1B gene on chromosome 6q25.3.
Identifier: DOID:0070042
Synonyms: ARID1B-related bafopathy; ARID1B-related condition; ARID1B-related disorder; autosomal dominant mental retardation 12; CSS1; HHID
Parent terms: is a Coffin-Siris syndrome
Evidence codes: IEA electronic annotation

Associated genes (1):
- let-526 (ARID domain-containing protein): implicated via orthology, IEA based on ARID1B (Hsa), Arid1b (Mmu), osa (Dme)
